# Bladder neoplasm

Organism: Homo sapiens
Source: Human Phenotype Ontology gene annotations

The presence of a neoplasm of the urinary bladder.

Genes with this phenotype in their diseases (5):
- FGFR3 (fibroblast growth factor receptor 3): urinary bladder cancer (OMIM:109800)
- HRAS (HRas proto-oncogene, GTPase): urinary bladder cancer (OMIM:109800)
- KRAS (KRas proto-oncogene, GTPase): urinary bladder cancer (OMIM:109800)
- NTHL1 (nth like DNA glycosylase 1): familial adenomatous polyposis 3 (OMIM:616415); NTHL1-related polyposis (ORPHA:454840, frequent)
- RB1 (RB transcriptional corepressor 1): urinary bladder cancer (OMIM:109800)

Further genes annotated to more specific terms (29):
- AKT1 (AKT serine/threonine kinase 1)
- APC (APC regulator of Wnt signaling pathway)
- ATP7A (ATPase copper transporting alpha)
- AURKA (aurora kinase A)
- AXIN2 (axin 2)
- BAX (BCL2 associated X, apoptosis regulator)
- BRAF (B-Raf proto-oncogene, serine/threonine kinase)
- BUB1 (BUB1 mitotic checkpoint serine/threonine kinase)
- BUB1B (BUB1 mitotic checkpoint serine/threonine kinase B)
- CCND1 (cyclin D1)
- CTNNB1 (catenin beta 1)
- DCC (DCC netrin 1 receptor)
- DLC1 (DLC1 Rho GTPase activating protein)
- EP300 (EP300 lysine acetyltransferase)
- FLCN (folliculin)
- MCC (MCC regulator of Wnt signaling pathway)
- MLH3 (mutL homolog 3)
- NRAS (NRAS proto-oncogene, GTPase)
- PDGFRL (platelet derived growth factor receptor like)
- PIK3CA (phosphatidylinositol-4,5-bisphosphate 3-kinase catalytic subunit alpha)
- PLA2G2A (phospholipase A2 group IIA)
- PTEN (phosphatase and tensin homolog)
- PTPN12 (protein tyrosine phosphatase non-receptor type 12)
- PTPRJ (protein tyrosine phosphatase receptor type J)
- RAD54B (RAD54 homolog B)
- RNF43 (ring finger protein 43)
- SRC (SRC proto-oncogene, non-receptor tyrosine kinase)
- TLR2 (toll like receptor 2)
- TP53 (tumor protein p53)

Identifier: HP:0009725
Synonyms: Bladder cancer
Parent terms: is a Urinary tract neoplasm
Child terms with annotated genes: Bladder carcinoma (33)
